Transcription factor: TFAP2A (transcription factor AP-2 alpha)
Organism: Homo sapiens
Source: UniBind robust binding sites (part 3 of 9)
Method: ChIP-seq peaks with a well-placed motif match, within 1000 bases of a transcription start site; from most of the collection's experiments

Genes with a site, most supported first, continued:
EMC6, TAX1BP3, CAMKK1, ATP2A3, SPNS2, ENSG00000229782, MIR6864, RABEP1, DHX33, ENSG00000262099, SMIM48, LOC122526780, TXNDC17, KIAA0753, BACC1, PHF23, KCTD11, PLSCR3, NLGN2, TMEM256, ENSG00000262481, ZBTB4, CHD3, PER1, ENSG00000263620,
CTC1, RPL26, ENSG00000263809, ENSG00000288750, MFSD6L, GAS7, AC015908.4, AC015908.2, DNAH9, ZNF18, ENSG00000289910, ARHGAP44, ARHGAP44-AS1, ADORA2B, LRRC75A, RAI1, LLGL1, PRPSAP2, B9D1, ULK2, SPECC1, SPECC1-DT, USP22, ENSG00000266527, AC061975.1,
ENSG00000264029, SPAG5, ENSG00000227543, BLTP2, PROCA1, RAB34, NEK8, TRAF4, AC010761.2, AC010761.4, CRYBA1, TAOK1, AC068025.1, MIR4523, ABHD15, GIT1, BLMH, MIR193A, COPRS, NLE1, SLFN12, ACACA, CISD3, LASP1, ARL5C,
MIEN1, ORMDL3, GSDMA, NR1D1, MSL1, CASC3, CDC6, IGFBP4, ENSG00000264488, TBC1D3P7, EIF1, CNP, NKIRAS2, DNAJC7, RAB5C, ENSG00000267261, ENSG00000267658, NAGLU, ENSG00000266929, MLX, WNK4, RPL27, HROB, UBTF, ENSG00000288877,
RNU6-453P, GPATCH8, ENSG00000233483, ENSG00000267278, ENSG00000267446, PLEKHM1, ENSG00000291209, RPRML, KPNB1-DT, TBX21, PRR15L, NFE2L1-DT, HOXB9, ENSG00000273750, MIR3185, IGF2BP1, AC091133.3, AC091180.5, NGFR, NXPH3, ITGA3, PICART1, XYLT2, LRRC59, SPATA20,
TOB1, AC005920.1, AC005920.3, TOM1L1, MMD, DGKE, C17orf67, TRIM25, AC015912.3, MRPS23, VEZF1, DYNLL2, DYNLL2-DT, RNVU1-34, YPEL2, DHX40, TUBD1, RPS6KB1, LOC100996660, AC025048.7, USP32, PPM1D, BCAS3, BRIP1, MRC2,
LOC107985020, TANC2, AC005972.3, AC005828.4, KCNH6, DCAF7, ENSG00000288894, SNORD104, SNHG25, SNORA50C, ENSG00000281311, ARHGAP27P1-BPTFP1-KPNA2P3, ENSG00000291117, LRRC37A3, ENSG00000289587, HELZ, ENSG00000237854, LOC124904048, ENSG00000291214, PRKAR1A, SSTR2, ENSG00000264860, COG1, MIR3678, CASKIN2,
LLGL2, TRIM65, AC087289.2, MRPL38, EVPL, ST6GALNAC2, SNHG20, AC111182.2, C1QTNF1, ENGASE, CBX2, CBX8, TBC1D16, CCDC40, GAA, EIF4A3, ENSG00000279259, RENO1, ACTG1, ENSG00000289182, FSCN2, FAAP100, NPLOC4, PDE6G, HGS,
ARL16, PPP1R27, MILIP, CCDC57, LINC01970, METRNL, TYMS, ENSG00000176912, EMILIN2, ENSG00000289061, ENSG00000262001, ZBTB14, AP005202.1, TWSG1, TWSG1-DT, AP001033.3, RALBP1, APCDD1, NAPG, MIR7153, TUBB6, PSMG2, SPIRE1, SEH1L, ENSG00000267239,
MIR4526, ROCK1, GREB1L, GREB1L-DT, ESCO1, RMC1, LAMA3, TTC39C-AS1, IMPACT, TAF4B, KCTD1, ENSG00000265888, DSC2, DSG2, B4GALT6, RNF138, AC015967.1, FHOD3, PSTPIP2, ARK2C, ENSG00000287673, RNA5SP456, ENSG00000279250, DYM, C18orf32,
AC100778.3, MIR1539, ME2, SMAD4, ENSG00000289868, ATP8B1-AS1, MALT1, MALT1-AS1, KDSR, KDSR-DT, VPS4B, CDH7, PTGR3, NFATC1, HSBP1L1, TXNL4A, ENSG00000267530, LOC101928450, ELANE, ARID3A, AC004528.1, GPX4, CIRBP, PLK5, AC027307.1,
ADAMTSL5, SCAMP4, ZNF554, ZNF555, TLE2, TLE5, FZR1, ENSG00000252408, TEKTIP1, TJP3, NMRK2, ZBTB7A, TMIGD2, PLIN5, ENSG00000290068, LONP1, INSR, MCOLN1, AC022146.2, ENSG00000267986, ZNF426, ZNF426-DT, OLFM2, DNMT1, ICAM1,
ENSG00000167807, FDX2, TYK2, CDKN2D, TMED1, TMEM205, EPOR, ENSG00000289985, ZNF844, DHPS, ENSG00000285589, FBXW9, TNPO2, TRIR, MAST1, RTBDN, DAND5, IER2, ENSG00000267519, IL27RA, AC022098.2, PALM3, ENSG00000141858, ASF1B, BRD4,
AC005785.1, MIR1470, UCA1, CLEC4OP, TPM4, CIB3, GTPBP3, FCHO1, MAST3, IFI30, JUND, MIR3188, NR2C2AP, GMIP, ZNF100, AC011474.2, URI1, DPY19L3, DPY19L3-DT, ANKRD27, RGS9BP, SLC7A9, RHPN2, AC008738.1, ENSG00000289378,
CEBPA, CEBPA-DT, ENSG00000277013, ENSG00000289539, LSM14A, GARRE1, WTIP, ZNF792, ENSG00000269303, MIR6887, PROSER3, NFKBID, SDHAF1, SYNE4, CLIP3, WDR62, THAP8, ZNF790-AS1, ZNF568, ZNF585B, ZNF781, PPP1R14A, AC011455.1, FBXO17, AC011455.6,
GMFG, SAMD4B, PAF1, MED29, PSMC4, ZNF780A, AC005614.1, ENSG00000269749, MAP3K10, PLD3, SERTAD3-AS1, BLVRB, SPTBN4, COQ8B, ITPKC, AXL, POU2F2, ENSG00000254887, MIR4323, ENSG00000268643, PAFAH1B3, ZNF233, ZNF180, BCL3, RELB,
ENSG00000267348, KLC3, GPR4, ENSG00000279407, ENSG00000267395, SYMPK, LOC93429, CCDC8, ZC3H4, SLC8A2, SELENOW, ODAD1, KDELR1, LMTK3, SEC1P, CA11, FUT1, DHDH, FTL, NTF4, ENSG00000283663, LIN7B, TRPM4, PIH1D1, FCGRT,
PRR12, FUZ, PNKP, MYH14, ENSG00000289950, KLK6, CTU1, PPP2R1A, ZNF160, CNOT3, TSEN34, ENSG00000224579, EPS8L1, TNNT1, PPP6R1, UBE2S, FIZ1, ZNF865, U2AF2, ZNF787, ZNF583, ZNF460, ZNF460-AS1, ZNF552, ZNF544,
ENSG00000283515, ZNF497, ENSG00000252211, ENSG00000268230, ENSG00000269054, UBE2M, ENSG00000267858, MZF1, RPL23AP79, SNTG2, SNTG2-AS1, RSAD2, CMPK2, RNF144A, GRASLND, ID2, ID2-AS1, ADAM17, ENSG00000271855, KLF11, RRM2, PDIA6, LINC01954, KCNF1, LPIN1,
MYCN, GACAT3, VSNL1, TTC32, ENSG00000271991, MATN3, PUM2, APOB, ATAD2B, UBXN2A, ADCY3, DTNB, DRC1, OTOF, CGREF1, PPM1G, KRTCAP3, AC074011.1, RNA5SP89, DPY30, ENSG00000288937, BIRC6, PRKD3, PRKD3-DT, CYP1B1,
LINC02613, AC010883.3, PPM1B, ENSG00000273106, ENSG00000285542, PRKCE, FOXN2, LOC105374593, STON1, STON1-GTF2A1L, MTIF2, PNPT1, VRK2, AC068193.1, B3GNT2, OTX1, UGP2, ENSG00000289943, SERTAD2, SLC1A4, ACTR2, ENSG00000273763, SPRED2, GFPT1, C2orf42,
TIMCC, AC022201.2, NAGK, AC007881.3, EXOC6B, EMX1, RAB11FIP5, AC010913.1, FBXO41, DGUOK, AC073046.1, AC073263.1, LOXL3, LINC01291, GCFC2, AC005034.6, KCMF1, ENSG00000290085, AC062037.3, VAMP8, TMEM150A, ATOH8, ST3GAL5, ENSG00000232504, MRPL35,
RNF103, ANKRD36C, NEURL3, ANKRD39, ANKRD36, ANKRD36B, COX5B, ACTR1B, LOC124900516, CRACDL, TXNDC9, REV1, LONRF2, CHST10, PDCL3, TBC1D8, TBC1D8-AS1, SLC9A2, LINC01159, MRPS9, MRPS9-AS2, NCK2, UXS1, RANBP2, SEPTIN10,
SOWAHC, NPHP1, BCL2L11, ANAPC1, TTL, CKAP2L, CCDC93, ENSG00000279227, STEAP3, DBI, CFAP221, CLASP1, NIFK-AS1, NIFK, LIMS2, POLR2D, SAP130, HS6ST1, PTPN18, FAM168B, PLEKHB2, GPR39, ENSG00000289534, UBXN4, RRN3P4,
RBM43, AC061961.1, NR4A2, ACVR1, UPP2, PKP4-AS1, MARCHF7, AC009961.1, LINC02478, GRB14, COBLL1, B3GALT1, AC073050.1, UBR3, ERICH2, ENSG00000234350, METAP1D, ITGA6, PDK1, ENSG00000225205, RAPGEF4-AS1, SP3, OSBPL6, PLEKHA3, UBE2E3,
ENSG00000236153, ITPRID2, ENSG00000260742, MYO1B, MYO1B-AS1, CCDC150, ENSG00000282836, HSPE1, HSPD1, HSPE1-MOB4, KCTD18, STRADB, TRAK2, FZD7, AC069148.1, BMPR2, AC064836.3, NBEAL1, ABI2, AC080075.1, HMGN1P6, RN7SKP260, RPE, IKZF2, AC079610.1,
SPAG16, ENSG00000196096, BARD1, SNHG31, ABCA12, ATIC, FN1, ENSG00000230695, LINC00607, LOC124907978, ARPC2, AAMP, TMBIM1, NHEJ1, CNPPD1, ENSG00000290093, DNPEP-AS1, SPEG, FARSB, CUL3, COL4A4, COL4A3, AGFG1, MIR5703, ENSG00000289018,
PTMA, USP40, LRRFIP1, AC012076.1, IFT54, MIR4269, GPC1, STK25, ENSG00000289555, ATG4B, THAP4, ZCCHC3, TRIB3, RBCK1, FAM110A, TMEM74B, ENSG00000274269, PDYN-AS1, ZNF343, IDH3B, ENSG00000228293, ENSG00000241690, C20orf141, ATRN, CENPB,
MAVS, SLC23A2, GPCPD1, MIR8062, MKKS, TASP1, ESF1, NDUFAF5, RRBP1, NAA20, LOC124904880, ENSG00000280229, RALGAPA2, LINC00237, LINC03125, NAPB, SYNDIG1, ACSS1, ENTPD6, NINL, FRG1BP, REM1, XKR7, HCK, DNMT3B,
NECAB3, AL121906.1, CHMP4B, ZNF341-AS1, PIGU, ACSS2, TRPC4AP, SPAG4, LOC124904972, AL035420.1, TGIF2, DLGAP4-AS1, NDRG3, SRC, TGM2, SNHG17, SNORA71D, RALGAPB, MAFB, MYBL2, PKIG, SDC4, WFDC6, ENSG00000291238, UBE2C,
PCIF1, ZNF334, LOC101927377, ENSG00000289329, STAU1, AL161937.1, LINC01275, LINC01273, CEBPB-AS1, PELATON, LINC01270, LINC01271, BCAS4, KCNG1, AURKA, CSTF1, RTF2, TFAP2C, ENSG00000215440, NELFCD, ENSG00000285091, ATP5F1E, ENSG00000289837, SYCP2, PSMA7,
SS18L1, RBBP8NL, LOC105372710, MRGBP, NKAIN4, ARFGAP1, EEF1A2, RTEL1, ARFRP1, ZGPAT, ENSG00000273154, ZBTB46, UCKL1, TCEA2, MYT1, USP25, ADAMTS1, ADAMTS5, ENSG00000156273, IFNAR2, IFNAR2-IL10RB, ENSG00000289939, ITSN1, AP000317.1, RCAN1,
SETD4, ENSG00000236677, CLDN14-AS1, ENSG00000289221, HLCS-AS1, ENSG00000205622, PSMG1, AF129408.1, HMGN1, BACE2, MIR3197, ENSG00000184012, LINC00112, LINC00479, PRDM15, ZBTB21, SLC37A1, LINC01671, AP001046.1, LINC01679, AGPAT3, ENSG00000289546, TRAPPC10, CFAP410, AP001062.2,
SUMO3, SLX9, LINC01547, POFUT2, ENSG00000223768, COL18A1, SLC19A1, PCBP3, COL6A2, ENSG00000227438, LSS, MCM3AP-AS1, PCNT, HDHD5, HDHD5-AS1, TUBA8, DGCR2, AC004471.1, ENSG00000260924, ENSG00000289481, UFD1, CDC45, TBX1, TXNRD2, TRMT2A,
RANBP1, LINC00896, DGCR6L, AC007663.3, KLHL22, SLC7A4, ENSG00000291240, LOC107985532, MIR301B, ENSG00000284630, MAPK1, LOC124905092, LHFPL7, KIAA1671, HPS4, SRRD, ENSG00000226912, AL020994.1, CCDC117, Z93930.2, ZNRF3, EMID1, NF2, MORC2, TUG1,
ENSG00000213888, YWHAH, FBXO7, TIMP3, LARGE1, HMGXB4, TMPRSS6, C1QTNF6, GGA1, PLA2G6, MAFF, TMEM184B, DNAL4, SGSM3, ST13, XPNPEP3, EP300, MIR1281, ZC3H7B, TEF, CENPM, TCF20, ENSG00000182057, LINC01315, SERHL2,
POLDIP3, TTLL12, PARVB, PRR5-ARHGAP8, UPK3A, SIRAL2, ENSG00000231711, PPARA, CELSR1, ENSG00000288754, MIR3667, ZBED4, PIM3, TRABD, MAPK12, LMF2, NCAPH2, ARSA, ENSG00000289244, ENSG00000251322, LRRN1, EDEM1, AC026202.2, AC026202.3, THUMPD3-AS1,
PRRT3, BRK1, VHL, TATDN2, ENSG00000272410, ENSG00000289763, VGLL4, FBLN2, LINC00620, CHCHD4, TMEM43, XPC, LSM3, RNA5SP124, AC090952.2, AC090945.1, KAT2B, ENSG00000223791, SLC4A7, RBMS3, STT3B, ENSG00000288926, CMTM7, GLB1, TMPPE,
CRTAP, RNU6-243P, LRRFIP2, ENSG00000290046, DLEC1, SCN5A, ENSG00000284669, CSRNP1, ENSG00000215034, ZNF621, CTNNB1, ULK4, VIPR1, LOC124906232, SNRK, ABHD5, ZNF445, ZNF660, TMEM42, MIR564, LARS2, LIMD1, PTPN23, PTPN23-DT, MAP4,
COL7A1, P4HTM, LOC124909376, WDR6, GPX1, AMT, BSN, BSN-DT, GMPPB, IP6K1, INKA1, LINC03143, LOC101928965, AC096920.1, CISH, MAPKAPK3, RBM15B, TEX264, LOC124906237, ALAS1, NISCH, PRKCD, DCP1A, TASOR, DNASE1L3,
ABHD6, SCAANT1, PRICKLE2-DT, FRMD4B, EIF4E3, PPP4R2, PDZRN3-AS1, GBE1, HTR1F, LOC105377198, ZNF654, LOC128031834, NSUN3, DHFR2, ARL6, CRYBG3, ENSG00000282527, COL8A1, CBLB, ENSG00000288848, BBX, CIP2A, DZIP3, NECTIN3, PLCXD2,
TAGLN3, SLC9C1, GRAMD1C, ZDHHC23, AC128687.2, QTRT2, CCDC191, ZBTB20, IGSF11, ARHGAP31, GPR156, FAM162A, ITGB5, ABTB1, RNU2-37P, RUVBL1-AS1, GATA2, ENSG00000244300, ENSG00000239405, RPN1, ENSG00000243022, ENSG00000290241, PLXND1, MRPL3, LOC105374114,
CPNE4, SLCO2A1, ENSG00000243832, PPP2R3A, MSL2, PCCB, MRAS, FAIM, PIK3CB, ATR, PLSCR4, GYG1, COMMD2, SIAH2, ENSG00000289005, CLRN1, ENSG00000239265, MBNL1, MBNL1-AS1, MME, SLC33A1, ENSG00000284952, LOC105374174, GMPS, TIPARP,
ENSG00000240875, LEKR1, LXN, KPNA4, KRT8P12, LOC105374191, GPR160, LOC102724479, ENSG00000287899, FNDC3B, NLGN1, ENSG00000240429, SOX2-OT, MCCC1, ENSG00000272721, EIF2B5, EIF4G1, MAGEF1, LOC107986163, IGF2BP2, ENSG00000280270, LPP-AS2, TPRG1, LINC02028, LOC102724877,
XXYLT1-AS1, XXYLT1, LOC124909475, ENSG00000224614, RNU7-18P, UBXN7, NAA50P2, PAK2, NCBP2, NCBP2AS2, MELTF-AS1, MELTF, ZNF141, ENSG00000248564, ENSG00000251535, AC079140.6, IDUA, SPON2, CTBP1-DT, AC147067.1, SLBP, TACC3, TMEM129, MXD4, TNIP2,
MSX1, WFS1, ENSG00000287331, KIAA0232, TBC1D14, AC097382.3, AFAP1, LOC389199, CPZ, SLC2A9-AS1, ENSG00000289865, NKX3-2, BOD1L1, MIR5091, CPEB2, FBXL5, PROM1, QDPR, LCORL, ANAPC4, STIM2, STIM2-AS1, RELL1, FAM114A1, MIR574,
KLHL5, SMIM14, SMIM14-DT, ENSG00000287182, TMEM33, ENSG00000249771, TXK, OCIAD1, DCUN1D4, CLOCK, ENSG00000272969, CEP135, SRP72, ENSG00000289393, AC105390.1, GRSF1, DCK, ADAMTS3, STBD1, ENSG00000289515, ENSG00000289586, SEPTIN11, ENSG00000289379, BMP2K-DT, FGF5,
RASGEF1B, COPS4, GPAT3, CDS1, MAPK10, PTPN13, KLHL8, NUDT9, ABCG2, HERC5, TIGD2, PDLIM5, ENSG00000249599, MTTP, TRMT10A, DNAJB14, PPP3CA, PPP3CA-DT, BANK1, CENPE, CXXC4-AS1, ARHGEF38, ENSG00000250522, HADH, MCUB,
EGF, AP1AR, ENSG00000260526, ARLN, ENSG00000250344, CCNA2, TRPC3-AS1, ENSG00000288785, CLGN, RNF150, GAB1, SLC10A7, ENSG00000288998, EDNRA, PRMT9, NR3C2, SH3D19, FHIP1A, FHIP1A-DT, FBXW7, PLRG1, PDGFC, ENSG00000250622, FNIP2, SH3RF1,
GALNT7, GALNT7-DT, WDR17, AC092673.1, LINC02509, DCTD, CDKN2AIP, ING2, ING2-DT, IRF2, CASP3, PRIMPOL, CENPU, ACSL1, AC084871.1, LRP2BP, ANKRD37, PDLIM3, FAM149A, CYP4V2, FLJ38576, LINC02434, AC116351.2, ENSG00000188002, SDHAP3,
ENSG00000249116, IRX2, ENSG00000186493, TENT4A, CFAP90, ENSG00000279698, ANKRD33B, CTNND2, OTULIN, OTULIN-DT, ANKH, ENSG00000272057, RETREG1-AS1, AC022113.1, AC026785.3, CDH10, PDZD2, ZFR, ADAMTS12, AMACR, ENSG00000289791, LOC124900957, NIPBL, CPLANE1, RPL37,
PELO, ITGA1, FST, CDC20B, CCNO, CCNO-DT, ENSG00000288936, ZSWIM6, RNF180, ENSG00000248846, MAST4, ENSG00000248884, AK6, RAD17, TAF9, OCLN, ENSG00000253536, ENSG00000285804, TNPO1, ENSG00000249085, FCHO2, POC5, SAP18P1, IQGAP2, AGGF1,
ENSG00000285000, AC108482.2, ARSB, CMYA5, MSH3, DHFR, AC026726.1, CCNH, ENSG00000285190, RHOBTB3, CHD1, LOC100289230, PAM, ENSG00000272523, ENSG00000289260, REEP5, KCNN2, TRIM36, FEM1C, AC113398.2, ENSG00000250602, LMNB1, LMNB1-DT, MARCHF3, PRRC1,
CHSY3, P4HA2, LINC02863, IRF1, CCNI2, SHROOM1, AFF4, AFF4-DT, PCBD2, ENSG00000279799, PITX1-AS1, SMIM32, KDM3B, CTNNA1, CTNNA1-AS1, CXXC5-AS1, PSD2-AS1, PURA, LOC124900193, CYSTM1, PCDHAC1, RELL2, RNF14, ENSG00000249669, SYNPO,
IRGM, SAP30L, SAP30L-AS1, CYFIP2, ENSG00000253653, AC134043.2, LOC124900203, SLU7, PANK3, ENSG00000254192, RANBP17, LOC105377727, NEURL1B, ENSG00000253445, DUSP1, DRD1, CPLX2, NOP16, HIGD2A, UIMC1, DOK3, PHYKPL, ZNF354A, RUFY1, CANX,
MAPK9, MAPK9-DT, ZFP62, DUSP22, ENSG00000287265, EXOC2, ENSG00000271727, LINC01600, MYLK4, SERPINB6, LINC01011, ECI2, ECI2-DT, AL136309.4, CDYL-AS1, RPP40, LYRM4-AS1, PPP1R3G, AL136307.1, RREB1, DSP-AS1, TXNDC5, TFAP2A-AS2, TFAP2A, HIVEP1,
DTNBP1, RBM24, ENSG00000287559, ENSG00000288812, FAM8A1, ENSG00000286885, NHLRC1, ENSG00000289097, E2F3, LOC105374971, C6orf62, H1-2, H2BC4, ENSG00000291336, ENSG00000291338, H2BC5, ENSG00000289117, H4C5, ENSG00000290055, HCG11, ZNF322, ZNF184, AL021918.5, H2BC13, H2AC13,
ENSG00000217862, ENSG00000289467, ENSG00000290051, ENSG00000224157, GABBR1, POLR1H, POLR1HASP, ENSG00000278773, TRIM26, HLA-E, FLOT1, ENSG00000272273, ENSG00000237923, DDR1, SFTA2, ENSG00000233529, MICB-DT, NFKBIL1, ATP6V1G2, ABHD16A, MSH5, CLIC1, MSH5-SAPCD1, ENSG00000289637, HSPA1B,
ENSG00000289829, C2, EHMT2, FKBPL, BRD2, COL11A2, HSD17B8, DAXX, PHF1, ITPR3, BLTP3A, PPARD, FANCE, RPL10A, MIR7111, SLC26A8, CPNE5, MTCH1, PIM1, ENSG00000204110, ENSG00000229559, DAAM2, FOXP4, USP49, KLHDC3,
MEA1, ENSG00000287055, DLK2, LRRC73, SCIRT, RCAN2, FBXO9, GCLC, HMGCLL1, BAG2, ENSG00000226803, COL12A1, MYO6, SH3BGRL2, IBTK, TPBG, SNAP91, SYNCRIP, ENSG00000271793, LOC124901355, SLC35A1, AKIRIN2, PNRC1, PM20D2, PM20D2-AS1,
ANKRD6, EPHA7, ENSG00000287683, GPR63, ASCC3, ENSG00000260000, HACE1, ENSG00000271099, LINC02532, MTRES1, OSTM1, NR2E1, SNX3, ENSG00000286562, MICAL1, ZBTB24, ZBTB24-DT, CDC40, CDK19, AMD1, SLC16A10, REV3L, TRAF3IP2-AS1, TRAF3IP2, FYN-DT,
LOC124901497, LINC02518, FAM162B, CEP85L, ASF1A, NCOA7, PTPRK, LAMA2, LINC01013, TBPL1, AHI1, AHI1-DT, MAP7, MAP7-AS1, IL20RA, TNFAIP3, LOC124900217, ADGRG6, HIVEP2, PEX3, ADAT2, RNA5SP221, LRP11, RAET1E-AS1, RAET1K,
PLEKHG1, MTHFD1L, AKAP12, LOC100421330, ARID1B, SNX9, SYNJ2, DYNLT1, EZR, RSPH3, TAGAP-AS1, FNDC1, FNDC1-AS1, WTAP, SLC22A2, LOC124901457, ENSG00000112541, LINC00602, PRR18, MPC1, ENSG00000261420, RPS6KA2, RNASET2, ENSG00000249141, CEP43,
Z94721.1, ENSG00000272980, Z94721.3, LINC01558, WDR27, C6orf120, ENSG00000285733, LOC105375118, GPER1, MAFK, TMEM184A, PSMG3, SNX8, RADIL, TNRC18, FBXL18, ACTB, AC006483.2, DAGLB, ZDHHC4, RPA3, UMAD1, ENSG00000283549, ICA1, ENSG00000229970,
ENSG00000244239, TMEM106B, ARL4A, CRPPA, TSPAN13, AC006482.1, SP4, ENSG00000290069, TOMM7, ENSG00000286703, IGF2BP3, FAM221A, AC006026.3, NFE2L3, ENSG00000234336, AC005013.1, TRIL, CPVL, PLEKHA8, ENSG00000237004, KBTBD2, TRGV7, RALA, AC004837.4, CDK13,
ENSG00000259826, ENSG00000290065, C7orf25, BLVRA, DBNL, ENSG00000288746, GCK, NUDCD3, TMED4, AC004938.2, VOPP1, ENSG00000223475, MRPS17, SBDS, AUTS2, CT66, BAZ1B, ABHD11, METTL27, ENSG00000277072, ENSG00000289346, ENSG00000290833, PMS2P3, TMEM120A, UPK3B,
PTPN12, PHTF2, TMEM60, AC003988.1, SEMA3C, RPL7P30, SEMA3D, ADAM22, AC003991.1, FZD1, ENSG00000231170, SLC25A13, ASNS, BRI3, TRRAP, ARPC1B, ZNF3, MCM7, AP4M1, TRAPPC14, CASTOR3P, MEPCE, TSC22D4, LRCH4, SLC12A9,
SLC12A9-AS1, UFSP1, SERPINE1, AP1S1, PLOD3, ZNHIT1, LNCPRESS1, CUX1, SH2B2, FAM185A, AC105052.5, SLC26A5, SLC26A5-AS1, NRCAM, IMMP2L, DOCK4, ZNF277, CAV1, MET, TSPAN12, FAM3C, FEZF1-AS1, CADPS2, POT1, ENSG00000224897,
GRM8, GCC1, ARF5, MIR129-1, HILPDA, HILPDA-AS1, ENSG00000273184, AC011005.4, MKLN1-AS, CYREN, AC083862.3, CREB3L2, CREB3L2-AS1, FMC1, FMC1-LUC7L2, TBXAS1, HIPK2, TMEM178B, GSTK1, C7orf33, CUL1, ZNF786, ZNF398, ZNF425, RN7SL521P,
ZNF282, ZNF783, LOC155060, ZNF777, REPIN1, ZNF775-AS1, KCNH2, AC010973.2, TMUB1, WDR86, ENSG00000241456, Metazoa_SRP, LINC01003, XRCC2, INSIG1, INSIG1-DT, CNPY1, LMBR1, MNX1, ENSG00000243479, ARHGEF10, PRAG1, MFHAS1, TNKS, AF131215.2,
ENSG00000269954, GATA4, NEIL2, CTSB, LONRF1, TRMT9B, ZDHHC2, MTUS1-DT, CSGALNACT1, NUDT18, SLC39A14, SORBS3, PDLIM2, ENSG00000253125, LOC105379321, STC1, AC107373.3, DOCK5, ESCO2, RNU6-1276P, SCARA5, ZNF395, EXTL3, EXTL3-AS1, INTS9,
HMBOX1, DUSP4, LEPROTL1, ENSG00000289334, UBXN8, RNF122, AC124067.1, DDHD2, AC084024.4, ENSG00000239218, ADAM9, GINS4, GPAT4, ENSG00000253133, VDAC3, ENSG00000254131, CEBPD, MCM4, ENSG00000253455, ENSG00000253702, RB1CC1, ENSG00000288818, TCEA1, LYN, SDCBP,
ENSG00000251396, CHD7, ASPH, MIR4470, TRAM1, LACTB2-AS1, LACTB2, XKR9, ENSG00000285579, KCNB2, ENSG00000253784, RPL7, TPD52, ZBTB10, CPNE3, RIPK2, PARAIL, OSGIN2, PIP4P2, RUNX1T1, CIBAR1, RBM12B, RBM12B-DT, RBM12B-AS1, ESRP1,
DPY19L4, PLEKHF2, AC016877.3, OSR2, YWHAZ, ENSG00000202360, ZNF706, ENSG00000253669, LOC105369147, ENSG00000253477, RIMS2, AC021237.1, NUDCD1, ENY2, SYBU, ENSG00000248050, KCNV1, EIF3H, UTP23, MED30, SAMD12, ENSG00000281641, MAL2, DSCC1, DEPTOR,
ENSG00000245330, ENSG00000253819, ENSG00000272384, ZHX2, ZHX1, TYW2, RNF139, RNF139-DT, LRATD2, LOC124902026, ASAP1, ENSG00000289405, DENND3, ASTILCS, TSNARE1, PSCA, TOP1MT, EPPK1, GRINA, MROH1, C8orf82, ZNF517, COMMD5, ZNF252P-AS1, ZNF252P,
DMRT1, RFX3, ENSG00000288963, BRD10, MIR4665, LINC02851, KDM4C, NFIB, ZDHHC21, SNAPC3, PSIP1, CCDC171, BNC2, PLIN2, DENND4C, KLHL9, ELAVL2, B4GALT1, B4GALT1-AS1, NUDT2, KIF24, MYORG, IL11RA, CCDC107, RMRP,
RNF38, FBXO10, ZNG1E, CEMIP2, CARNMT1, GCNT1, GNAQ, TLE4, TLE1-DT, NTRK2, AL353743.2, KIF27P2, GOLM1, TUT7, GAS1, LINC02872, CTSL, SPIN1, LOC124902204, NXNL2, ENSG00000289123, ROR2, ENSG00000290644, ENSG00000290645, ZNF484,
CARD19, LOC101927993, SLC35D2, CDC14B, AL590705.1, ENSG00000254483, SUGT1P4-STRA6LP, TDRD7, AL512590.3, TSTD2, NCBP1, XPA, ENSG00000277465, NR4A3, TEX10, CT70, SLC44A1, ELP1, ABITRAM, SUSD1, ALAD, KIF12, AKNA, AL138895.1, PSMD5,
PHF19, CNTRL, DAB2IP, DENND1A, LHX2, PBX3, LMX1B, SLC2A8, ST6GALNAC6, PIP5KL1, PTGES2, CIZ1, DNM1, CERCAM, ODF2, PHYHD1, IER5L, AL353803.4, NTMT1, C9orf50, FNBP1, FAM78A, SETX, GTF3C4, DDX31,
RALGDS, SURF1, SURF2, SURF4, STKLD1, SARDH, VAV2, COL5A1, PPP1R26, CAMSAP1, ENSG00000238058, NACC2, DKFZP434A062, GPSM1, DNLZ, CARD9, ENSG00000289701, PMPCA, ENTR1, INPP5E, NOTCH1, MIR4674, EGFL7, LCN8, PHPT1,
ENSG00000288873, TRAF2, MIR4479, FBXW5, C8G, ABCA2, LINC02908, ENTPD2, UAP1L1, MAN1B1, MAN1B1-DT, MIR3621, LRRC26, SSNA1, ANAPC2, EXD3, NOXA1, PNPLA7, DPH7, ENSG00000169093, ARSD, STS, PUDP, MIR4767, ENSG00000282840,
TXLNG, RBBP7, NHS, SCML2, PHKA2, ENSG00000286724, PRDX4, SAT1, SAT1-DT, LOC127933115, ZFX, ZFX-AS1, PDK3, POLA1, TAB3, DYNLT3, AL592164.2, ENSG00000289122, ENSG00000289570, USP9X, FUNDC1, KDM6A, USP11, TIMP1, ELK1,
HDAC6, KCND1, PRAF2, SHROOM4, MAGED1, VCF2, ZC4H2, EFNB1, SLC7A3, PHKA1, DIAPH2, ARMCX1, TCEAL8, TBC1D8B, NCBP2L, PSMD10, ATG4A, IL13RA1, ZCCHC12, SLC25A43, TENM1, ENSG00000232599, ENOX2, RAP2C, RAP2C-AS1,
MIR106AHG, PHF6, LINC00629, SMIM10L2A, INTS6L, INTS6L-AS1, HAPSTR2, L29074.1, BGN, HAUS7, SLC6A8, BCAP31, IDH3G, SSR4, FLNA, TAFAZZIN, FAM50A, UBL4A, GAB3, ENSG00000272438, SAMD11, AGRN, ATAD3B, MIB2, AL691432.2,
MMP23B, ENSG00000290854, NADK, TMEM52, PRKCZ, PRKCZ-DT, SKI, LOC124903824, MORN1, RER1, PLCH2, ENSG00000289610, MIR551A, TPRG1L, AL513320.1, WRAP73, C1orf174, LINC01134, NPHP4, CHD5, ICMT, ICMT-DT, GPR153, ESPN, AL031848.1,
MIR34AHG, LNCTAM34A, SLC25A33, TMEM201, PIK3CD-AS2, UBE4B, CLCN6, PLOD1, FBLIM1, CLCNKB, ENSG00000227959, CPLANE2, SZRD1, CROCCP3, NBPF1, ENSG00000288636, MIR3972, RCC2, ENSG00000290096, ARHGEF10L, UBR4, EMC1-AS1, SLC66A1, AKR7A2, TMCO4,
OTUD3, PLA2G2C, VWA5B1, MIR6084, SH2D5, EIF4G3, AL031005.2, ECE1-AS1, HSPG2, ENSG00000285873, ZBTB40, EPHB2, KDM1A, TEX46, LYPLA2, NCMAP, ENSG00000264443, SRRM1, CLIC4, RUNX3, SYF2, AL031432.4, STMN1, MIR3917, SLC30A2,
PDIK1L, ZNF593, C1orf232, UBXN11, HMGN2, TRNP1, TENT5B, WDTC1, ENSG00000224311, FGR, AL353622.2, SESN2, RCC1, ENSG00000231468, SNHG12, SNORA16A, RAB42, AL360012.1, RNU11, NKAIN1, ZCCHC17, TINAGL1, SPOCD1, AL136115.3, TMEM39B,
AL445248.1, CCDC28B, LCK, MARCKSL1, AL109945.1, TSSK3, FAM229A, NHSL3, HPCA, TMEM54, ENSG00000278966, MIR3605, GJB5, EVA1B, ZC3H12A, LITATS1, MANEAL, POU3F1, MIR3659HG, BMP8A, AL035404.2, TRIT1, CAP1, RLF, ZMPSTE24,
ENSG00000259943, COL9A2, RIMS3, KCNQ4, RIMKLA, ERMAP, SVBP, SLC2A1, ELOVL1, ENSG00000288772, PTPRF, ARTN, IPO13, ENSG00000288573, CCDC24, UROD, HECTD3, BEND5, AGBL4, ENSG00000290102, MIR4421, ZYG11A, LRP8, ENSG00000225675, TTC22,
ENSG00000260971, TM2D1, L1TD1, KANK4, ENSG00000228056, ROR1-AS1, CACHD1, JAK1, ENSG00000288804, DNAI4, MIER1, ENSG00000289394, SERBP1, ENSG00000235200, GNG12-AS1, LRRC7, ACADM, ENSG00000230863, ST6GALNAC3, LPAR3, MCOLN2, CCN1, ZNHIT6, LMO4, AL596214.1,
AC092805.1, LINC02609, LINC02788, ZNF644, HFM1, ENSG00000289544, FNBP1L, ENSG00000224093, F3, ENSG00000288736, ENSG00000235501, SNX7, PLPPR5, PLPPR5-AS1, FRRS1, SLC71A1, ENSG00000288826, TRMT13, SASS6, RNU6-352P, OLFM3, AL355306.2, SLC25A24, AL359258.2, CLCC1,
TAF13, TMEM167B, TMEM167B-DT, PSRC1, AMIGO1, AHCYL1, STRIP1, LOC105378895, AL160006.1, KCNC4, KCNC4-DT, LAMTOR5-AS1, AL356387.1, ENSG00000232240, RAP1A, LINC01750, PPM1J, ENSG00000261595, RSBN1, AL137856.1, DCLRE1B, AP4B1, HIPK1, HIPK1-AS1, MAB21L3,
CD58, RNU1-75P, ENSG00000226067, EMBP1, AL592494.2, AC245014.1, TXNIP, ENSG00000291242, CHD1L, LOC128071544, NBPF11, RNVU1-21, MIR5087, ENSG00000274265, ENSG00000289614, H2AC20, PLEKHO1, ANP32E, PRPF3, RN7SL600P, ARNT, ANXA9, PRUNE1, MINDY1, BNIPL,
SNX27, RIIAD1, MRPL9, OAZ3, S100A10, AL450992.1, S100A3, MIR8083, PMVK, AL451085.1, PYGO2, ENSG00000271380, ENSG00000289103, ZBTB7B, ADAM15, TRIM46, KRTCAP2, MUC1, THBS3, CLK2, KHDC4, ARHGEF2, ARHGEF2-AS2, LOC105371729, MEX3A,
PMF1, PMF1-BGLAP, RHBG, NAXE, AL590666.3, CRABP2, ARHGEF11, ETV3L, CADM3, SNHG28, LOC124904434, ENSG00000290105, CFAP45, MIR4259, ENSG00000287040, ENSG00000279430, KCNJ10, PEA15, VANGL2, ENSG00000232879, USP21, AL590714.1, SDHC, AL592295.4, AL592295.5,
UAP1, ENSG00000259788, ALDH9A1, ENSG00000215838, POU2F1, ENSG00000272205, GPR161, SFT2D2, ENSG00000288139, FMO1, DNM3, MIR199A2, ENSG00000230630, COP1, ENSG00000236021, ENSG00000224968, RALGPS2, ENSG00000273062, TDRD5, CEP350, AL353708.1, IER5, ENSG00000289589, RGS16, ARPC5,
C1orf21, C1orf21-DT, INAVA, MROH3P, KIF21B, AL358473.1, ENSG00000286600, LAD1, AC119427.1, PHLDA3, CSRP1-AS1, NAV1, LMOD1, AL691482.3, GPR37L1, ENSG00000228288, AC098934.4, ACTG1P25, RABIF, TMEM183A, LRRN2, MIR135B, ELK4, ENSG00000286619, RAB7B,
IKBKE, EIF2D, IL20, PFKFB2, TRAF5, PACC1, FLVCR1, FLVCR1-DT, PTPN14, KCNK2, C1orf115, MTARC1, ENSG00000286231, ENSG00000227925, LOC105372984, TLR5, ENSG00000236773, DEGS1, LOC101927143, CNIH3, CNIH3-AS2, AC092811.1, ENSG00000234476, H3-3A, ENSG00000272562,
ENSG00000289348, PSEN2, ENSG00000288674, COQ8A, ARF1, IBA57, OBSCN, OBSCN-AS1, RNA5SP18, RHOU, LINC02815, ACTA1, URB2, TAF5L, TTC13, FAM89A, MAP10, SLC35F3, IRF2BP2, ENSG00000282097, ENSG00000258082, ARID4B, GGPS1, GNG4, GPR137B,
LGALS8, LGALS8-AS1, AL359551.1, FMN2, AL359764.2, KMO, SDCCAG8, CEP170, AKT3, LINC02774, ENSG00000289055, ADSS2, COX20, AL591848.3, ZNF695, LOC105373273, ZNF496, ZNF496-DT, ENSG00000289728, PGBD2, ZMYND11, LOC124902532, ENSG00000289882, LINC00703, AC022535.3,
AKR1C4, ASB13, GDI2, IL15RA, PFKFB3-AS1, LINC00707, ENSG00000278982, KIN, ATP5F1C, GATA3, CELF2, ENSG00000289920, SEC61A2, MCM10, BEND7, ENSG00000227175, CDNF, HSPA14, MSANTD7, RPP38, RPP38-DT, PTER, PLXDC2, LOC124902388, ENSG00000231920,
NEBL, MIR1915HG, ARMC3, AL356113.1, ENSG00000279029, GAD2, MKX, WAC, ENSG00000254635, ZEB1-AS1, EPC1-AS1, ENSG00000226386, CREM, AL392046.1, CCNY, ENSG00000271335, ZNF248, ENSG00000236514, ZNF239, ZNF485, CAP1P2, RASSF4, TMEM72-AS1, AL353801.3, ZNF22-AS1,
ZNF22, WASHC2C, ENSG00000290460, ARHGAP22, VSTM4, C10orf71, ENSG00000236208, DRGX, AL138760.1, WASHC2A, WASHC2EP, PHYHIPL, FAM13C, SIRT1, SLC25A16, TET1, PPA1, UNC5B, ASCC1, ANAPC16, DDIT4, MIR4676, DNAJC9, DNAJC9-AS1, MSS51,
LRMDA, AC010997.2, DLG5, ENSG00000233871, ZMIZ1-AS1, ZMIZ1, NUTM2B-AS1, NUTM2E, LOC642361, TMEM254, ENSG00000230091, CCSER2, LDB3, BMPR1A, AC067750.1, NUTM2A-AS1, LINC00863, SLC16A12, HTR7, TNKS2, TNKS2-DT, HHEX, CYP26A1, CEP55, FRA10AC1
